Phenotype: Hypoplastic spleen
Species: Homo sapiens
Database: Human Phenotype Ontology gene annotations
Description: Underdevelopment of the spleen.
Identifier: HP:0006270
Synonyms: Underdeveloped spleen
Parent terms: is a Aplasia/Hypoplasia of the spleen

Genes with this phenotype in their diseases (11):
- CLXN (calaxin): ciliary dyskinesia, primary, 53 (OMIM:620642, 1/3)
- STRA6 (signaling receptor and transporter of retinol STRA6): microphthalmia, syndromic 9 (OMIM:601186)
- STIM1 (stromal interaction molecule 1): Stormorken syndrome (OMIM:185070, 2/6)
- AIRE (autoimmune regulator): autoimmune polyendocrine syndrome type 1 (OMIM:240300, 1/9)
- RELN (reelin): Lissencephaly syndrome, Norman-Roberts type (ORPHA:89844, occasional)
- FAM111A (FAM111 trypsin like peptidase A): osteocraniostenosis (OMIM:602361)
- MCM10 (minichromosome maintenance 10 replication initiation factor): immunodeficiency 80 with or without congenital cardiomyopathy (OMIM:619313, 3/3)
- HMOX1 (heme oxygenase 1): Heme oxygenase-1 deficiency (ORPHA:562509, occasional)
- SAMD9 (sterile alpha motif domain containing 9): MIRAGE syndrome (OMIM:617053, 1/11)
- KATNB1 (katanin regulatory subunit B1): Lissencephaly syndrome, Norman-Roberts type (ORPHA:89844, occasional)
- NDE1 (nudE neurodevelopment protein 1): Lissencephaly syndrome, Norman-Roberts type (ORPHA:89844, occasional)
